Phenotype: larval multidendritic class IV neuron
Species: Drosophila melanogaster
Database: FlyBase phenotype annotations (phenotypic class, or the anatomical structure affected)
Description: Larval dendritic arborizing neuron with a highly complex branching pattern that completely fills large regions of the body wall with its arbors (Grueber et al., 2002). Each cell may have 800-900 terminal branches and more than 6 branch orders (Grueber et al., 2002). The three subtypes innervate different regions of the body wall (Grueber et al., 2002) and the nociceptive neuropil of the ventral nerve cord (Li et al., 2019). They are nociceptive neurons and some can respond to noxious mechanical and/or heat stimuli (Hwang et al., 2007; Robertson et al., 2013).
Identifier: FBbt:00007275
Synonyms: larval C4da; larval class IV da; larval class IV dendritic arborising neuron; larval class IV dendritic arborizing neuron; larval MD IV neuron; larval multidendritic sensory neuron class IV
Parent terms: is a dendritic arborizing neuron; is a larval multidendritic neuron; is a nociceptive neuron
Child terms with annotated genes: larval dorsal multidendritic neuron ddaC (62); larval ventral multidendritic neuron vdaB (5); abdominal anterior ventral multidendritic neuron vdaa (4)

Genes whose perturbation gives this phenotype (73):
- Abl (Abl tyrosine kinase): Abl<4> (somatic clone, third instar larval stage) PMID:25988807; Abl<1> (somatic clone, third instar larval stage) PMID:25988807
- AGO1 (Argonaute-1): AGO1<jj472> PMID:25480915; AGO1<k08121> PMID:25480915
- alphaTub84B (alpha-Tubulin at 84B): αTub84B<K40A> (larval stage) PMID:29122984; αTub84B<K40A> (larval stage, progressive) PMID:29122984; αTub84B<K40R.J> (larval stage, progressive) PMID:29122984
- AMPKalpha (AMP-activated protein kinase alpha subunit): AMPKα<3> PMID:20862213
- Appl (beta amyloid protein precursor-like): Appl<d> (somatic clone) PMID:37712356
- Arpc1 (Actin-related protein 2/3 complex, subunit 1): Arpc1<Q25sd> (somatic clone, third instar larval stage) PMID:27927957
- Atat (alpha-tubulin acetylase): Atat<KO> (larval stage) PMID:30355484
- Atpalpha (Na pump alpha subunit): Atpα<I571T> (larval stage) PMID:38767491; Atpα<P579T> (larval stage) PMID:38767491; Atpα<TTTF> (larval stage) PMID:38767491; 1 more
- bdwf (bedwarfed): bdwf<d05488> PMID:37047316
- Blos1 (Biogenesis of lysosome-related organelles complex 1, subunit 1): Blos1<ex65> (third instar larval stage) PMID:27927957
- Ca-alpha1D (Ca[2+]-channel protein alpha[[1]] subunit D): Ca-α1D<X10> (P-stage, somatic clone) PMID:23722427
- Ca-beta (Ca2+-channel-protein-beta-subunit): Ca-β<10> (P-stage, somatic clone) PMID:23722427; Ca-β<48> (P-stage, somatic clone) PMID:23722427
- cac (cacophony): cac<HC129> (P-stage, somatic clone) PMID:23722427
- CG15515 (uncharacterized protein): vul<KO> (chemical conditional) PMID:41045928
- chic (chickadee): chic<221> PMID:35502752
- cnc (cap-n-collar): cnc<1223> (larval stage, somatic clone) PMID:34348164; cnc<VL110> (P-stage, somatic clone) PMID:34348164; cnc<K6> (P-stage, somatic clone) PMID:34348164; 1 more
- dar1 (dendritic arbor reduction 1): dar1<unspecified> (larval stage, somatic clone) PMID:26490864; dar1<3232> (somatic clone) PMID:26490864; dar1<3010> (somatic clone) PMID:26490864
- dgt5 (dim gamma-tubulin 5): dgt5<LE10> (somatic clone) PMID:38587100
- dgt6 (dim gamma-tubulin 6): dgt6<19A> (somatic clone) PMID:38587100
- Dlic (Dynein light intermediate chain): Dlic<1> (somatic clone, third instar larval stage) PMID:18758452
- Dscam1 (Down syndrome cell adhesion molecule 1): Dscam1<18> (somatic clone) PMID:37712356
- dsh (dishevelled): dsh<1> PMID:21937715
- Dysb (Dysbindin): Dysb<e01028> (third instar larval stage) PMID:27927957
- egr (eiger): egr<3> (P-stage) PMID:39833565; egr<1> (P-stage) PMID:39833565
- ena (enabled): ena<unspecified> PMID:18817767
- Fmr1 (Fragile X messenger ribonucleoprotein 1): Fmr1<Δ50M> (somatic clone, third instar larval stage) PMID:25988807; Fmr1<Δ50M> PMID:35502752
- fne (found in neurons): fne<KOZ40> (prepupal stage) PMID:33370772; fne<KOZ40> (cell autonomous, larval stage) PMID:33370772
- FoxP (Forkhead box P): FoxP<del> (third instar larval stage) PMID:30753188
- fs(1)h (female sterile (1) homeotic): fs(1)h<1112> (somatic clone, third instar larval stage) PMID:25184680
- futsch (futsch): futsch<K68> (larval stage) PMID:29122984
- glo (glorund): glo<162x> (somatic clone, third instar larval stage) PMID:18472422; glo<162x> (third instar larval stage) PMID:18472422
- Grip71 (Grip71): Grip71<120> PMID:38587100
- hid (head involution defective): hid<A206> (pupal stage) PMID:27256879
- Iswi (Imitation SWI): Iswi<2> (third instar larval stage) PMID:33980485
- Kat60 (Katanin 60): Kat60<17A> PMID:24550114
- Khc (Kinesin heavy chain): Khc<27> (somatic clone) PMID:18758452; Khc<KO.mutA> (third instar larval stage) PMID:27512046
- kn (knot): kn<KN4> (somatic clone) PMID:17825045; kn<1> (somatic clone) PMID:18093520
- L2HGDH (L-2-hydroxyglutarate dehydrogenase): L2HGDH<14> PMID:32941799
- Lis-1 (Lissencephaly-1): Lis-1<G10.14> (somatic clone, third instar larval stage) PMID:18758452
- Lkb1 (Lkb1 kinase): Lkb1<4B1-11> (pupal stage, somatic clone) PMID:28554895; Lkb1<4A4-2> (pupal stage, somatic clone) PMID:28554895
- maf-S (maf-S): maf-S<9-1> (somatic clone) PMID:34348164; maf-S<8-3> (P-stage, somatic clone) PMID:34348164
- mav (maverick): mav<ko> (third instar larval stage) PMID:30157422
- mTor (mechanistic Target of rapamycin): mTor<ΔP> PMID:26063572
- nanos (nanos): nanos<αTub84B.UTR.Tag:HA> (third instar larval stage) PMID:18472422; nanos<gnanosSREs-.GRH-> (third instar larval stage) PMID:18472422; nanos<gnanosSREs-> (third instar larval stage) PMID:18472422; 1 more
- nudE (nudE): nudE<39A> (third instar larval stage) PMID:25908857
- Nup188 (Nucleoporin 188kDa): Nup188<10B> PMID:32275884
- par-1 (par-1): par-1<Δ-16> (pupal stage, somatic clone) PMID:28554895
- path (pathetic): path<Δ> (larval stage) PMID:26735916; path<dg50> (cell autonomous, somatic clone) PMID:26063572
- Pdha (Pyruvate dehydrogenase E1 alpha subunit): Pdha1<G0334> PMID:32941799
- Pka-C1 (Protein kinase, cAMP-dependent, catalytic subunit 1): Pka-C1<H2> PMID:25017992; Pka-C1<αTub84B.cCa> PMID:25017992; Pka-C1<B3> (somatic clone) PMID:25017992
- PlexB (Plexin B): PlexB<KG00878> (third instar larval stage) PMID:26853303
- ppk (pickpocket): ppk<ESB> PMID:23033486; ppk<Δ16> (chemical conditional) PMID:41045928
- ppk26 (pickpocket 26): ppk26<1> (chemical conditional) PMID:41045928
- Ptp69D (Protein tyrosine phosphatase 69D): Ptp69D<CRISPR.10> (somatic clone, third instar larval stage) PMID:28874572; Ptp69D<CRISPR.14> (somatic clone, third instar larval stage) PMID:28874572
- Rac1 (Rac1): Rac1<J11> PMID:25764303
- raw (raw): raw<jj102> (somatic clone) PMID:25480915; raw<dcp-1> (third instar larval stage, conditional) PMID:31492772
- Ret (Ret oncogene): Ret<C168> PMID:25764303; Ret<ko> (third instar larval stage) PMID:30157422
- rictor (rapamycin-insensitive companion of Tor): rictor<Δ2> PMID:19875983; rictor<Δ2> (cell autonomous, somatic clone) PMID:19875983
- robl (roadblock): robl<MB> (somatic clone, third instar larval stage) PMID:18758452
- robo1 (roundabout 1): robo1<UAS.Tag:HA,Tag:SS(wg)> PMID:18817767; robo1<1> PMID:18817767; robo1<1> (somatic clone) PMID:18817767
- Rop (Ras opposite): Rop<G27> (larval stage, somatic clone) PMID:26483382; Rop<G27> (embryonic stage) PMID:26483382; Rop<A19> (larval stage, somatic clone) PMID:26483382; 1 more
- Sec5 (Secretory 5): Sec5<E10> (somatic clone, third instar larval stage) PMID:26483382
- Sec6 (Secretory 6): Sec6<Ex15> (somatic clone, third instar larval stage) PMID:26483382; Sec6<20> (larval stage, somatic clone) PMID:26483382
- Sema2b (Semaphorin 2b): Sema2b<f02042> (third instar larval stage) PMID:26853303
- Sin1 (SAPK-interacting protein 1): Sin1<e03756> (cell autonomous, somatic clone) PMID:19875983; Sin1<e03756> PMID:19875983
- sli (slit): sli<2> PMID:18817767
- Sod1 (Superoxide dismutase 1): Sod1<G85R> PMID:36868541
- spas (spastin): spas<5.75> PMID:18093520
- stan (starry night): stan<E86> PMID:21317905
- Trim9 (Tripartite motif containing 9): Trim9<91> (embryonic stage) PMID:22084112; Trim9<f00152> (embryonic stage) PMID:22084112; Trim9<91> (third instar larval stage) PMID:22084112; 7 more
- ttv (tout-velu): ttv<63> (cell non-autonomous, third instar larval stage) PMID:28874572
- wgn (wengen): wgn<e00637> (P-stage) PMID:39833565
- wts (warts): wts<x1> PMID:21596138

Further genes annotated to more specific terms (51):
Alg10, AP-1-2beta, AP-2alpha, AP-2mu, Atg5, Atg8a, chb, cnn, ct, Cul1, cv-c, Dark, Dcr-1, Dronc, drpr, eff, esn, heca, hh, hiw, hpo, Imp, insc, lola, Mical,
mora, Nab2, Nak, Nmnat, Nrg, Patronin, prd1, prel, Pten, Rab1, Rab5, RluA-1, RtcB, Sar1, Sec71, shrb, slmb, Sox14, Syx7, Ube3a, unc-104, usp, Vps28, xit, Yif1,
Yip1d1
